Cell type: Stromal cells, Brain
Species: Homo sapiens
Database: singleCellBase
Papers: Neuronal vulnerability and multilineage diversity in multiple sclerosis
Tissue: Brain

Markers, PMID 31316211 (1):
- LAMA2 (laminin subunit alpha 2)
